# Norovirus GII/Hu/JP/2002/GII.P12_GII.13/Saitama/T80 full_polyprotein 1..1699

Organism: Homo sapiens
Source: Enrichr library Virus-Host PPI P-HIPSTer 2020
Set type: human proteins that interact, or are predicted to interact, with a virus or viral protein
Resource: http://phipster.org/

Genes (50):
- TERF1 (telomeric repeat binding factor 1)
- SRC (SRC proto-oncogene, non-receptor tyrosine kinase)
- ABL1 (ABL proto-oncogene 1, non-receptor tyrosine kinase)
- VCAM1 (vascular cell adhesion molecule 1)
- ITGA4 (integrin subunit alpha 4)
- CD8A (CD8 subunit alpha)
- VCP (valosin containing protein)
- ENAH (ENAH actin regulator)
- DIAPH1 (diaphanous related formin 1)
- TRAF2 (TNF receptor associated factor 2)
- TERF2 (telomeric repeat binding factor 2)
- HSP90AA1 (heat shock protein 90 alpha family class A member 1)
- SQSTM1 (sequestosome 1)
- GRB2 (growth factor receptor bound protein 2)
- FASLG (Fas ligand)
- TK1 (thymidine kinase 1)
- SRPK2 (SRSF protein kinase 2)
- B2M (beta-2-microglobulin)
- F2 (coagulation factor II, thrombin)
- HSP90AB1 (heat shock protein 90 alpha family class B member 1)
- YWHAE (tyrosine 3-monooxygenase/tryptophan 5-monooxygenase activation protein epsilon)
- SFN (stratifin)
- YWHAH (tyrosine 3-monooxygenase/tryptophan 5-monooxygenase activation protein eta)
- BAG3 (BAG cochaperone 3)
- TP53 (tumor protein p53)
- YWHAQ (tyrosine 3-monooxygenase/tryptophan 5-monooxygenase activation protein theta)
- TRIB3 (tribbles pseudokinase 3)
- FN1 (fibronectin 1)
- BRCA1 (BRCA1 DNA repair associated)
- EZR (ezrin)
- VARS1 (valyl-tRNA synthetase 1)
- YWHAG (tyrosine 3-monooxygenase/tryptophan 5-monooxygenase activation protein gamma)
- CDK2 (cyclin dependent kinase 2)
- TAP2 (transporter 2, ATP binding cassette subfamily B member)
- CUL3 (cullin 3)
- WASF1 (WASP family member 1)
- YWHAZ (tyrosine 3-monooxygenase/tryptophan 5-monooxygenase activation protein zeta)
- CUL1 (cullin 1)
- ESR1 (estrogen receptor 1)
- CALR (calreticulin)
- CSNK2A1 (casein kinase 2 alpha 1)
- STAT1 (signal transducer and activator of transcription 1)
- CTNNB1 (catenin beta 1)
- STAT3 (signal transducer and activator of transcription 3)
- EP300 (EP300 lysine acetyltransferase)
- LILRB1 (leukocyte immunoglobulin like receptor B1)
- CBX5 (chromobox 5)
- YWHAB (tyrosine 3-monooxygenase/tryptophan 5-monooxygenase activation protein beta)
- EVL (Enah/Vasp-like)
- ATM (ATM serine/threonine kinase)
